Organism: Dictyostelium discoideum
Source: Gene Ontology annotations
Aspect: molecular function
Evidence codes: IEA electronic annotation

Genes annotated directly (1):
- spyA (O-linked GlcNAc transferase): enables, IEA

GO term: protein O-acetylglucosaminyltransferase activity
Catalysis of the reaction: UDP-N-acetyl-D-glucosamine + [protein]-L-serine = UDP + [protein]-3-O-(N-acetyl-D-glucosaminyl)-L-serine, or UDP-N-acetyl-D-glucosamine + [protein]-L-threonine = UDP + [protein]-3-O-(N-acetyl-D-glucosaminyl)-L-threonine.
Identifier: GO:0097363
Synonyms: O-GlcNAc transferase; O-linked N-acetylglucosaminyltransferase; OGTase; protein O-GlcNAc transferase activity; UDP-N-acetyl-D-glucosamine:protein-O-beta-N-acetyl-D-glucosaminyl transferase
Parent terms: is a acetylglucosaminyltransferase activity; is a catalytic activity, acting on a protein
